Organism: Homo sapiens
Source: DSigDB
Evidence: approved drug, ChEMBL activity

Targets (7):
- CYP1A2 (cytochrome P450 family 1 subfamily A member 2)
- CYP2C19 (cytochrome P450 family 2 subfamily C member 19)
- CYP2C9 (cytochrome P450 family 2 subfamily C member 9): Potency 398.1 nM; Potency 50.1 nM; AC50 398.11 nM; AC50 50.12 nM
- CYP2D6 (cytochrome P450 family 2 subfamily D member 6 (gene/pseudogene))
- CYP3A4 (cytochrome P450 family 3 subfamily A member 4): Potency 125.9 nM; Potency 7943.3 nM; Potency 3162.3 nM; AC50 3162.28 nM
- HSD17B10 (hydroxysteroid 17-beta dehydrogenase 10): Potency 10000.0 nM
- NFKB1 (nuclear factor kappa B subunit 1): Potency 7079.5 nM

Compound: sulfaphenazole
